Gene set: TG(20:3(5Z,8Z,11Z)/18:3(6Z,9Z,12Z)/20:3n6)
Species: Homo sapiens
Database: Harmonizome dataset HMDB Metabolites of Enzymes
Link: http://www.hmdb.ca/metabolites/HMDB51163
Set type: metabolite
Association: protein-metabolite associations by manual literature curation
Measurement: association by literature curation

Genes (34):
LIPE, LIPF, APOA1, PNPLA3, APOB, CES1, CPT1A, LIPC, CETP, MTTP, CEL, P4HB, LIPA, PNLIP, MOGAT2, DGAT1, MGLL, CPT1B, MOGAT3, LIPG, APOE, PNLIPRP1, APOA5, APOC3, MOGAT1,
PNPLA4, PNLIPRP2, DGAT2, APOA4, PLB1, CPT2, CD36, SLC27A1, LPL
